EPS8
Homo sapiens, miEAA, miRTarBase mature

microRNAs (20):
- hsa-miR-552-5p
- hsa-miR-215-5p
- hsa-miR-129-5p
- hsa-miR-181b-5p
- hsa-miR-589-3p
- hsa-miR-192-5p
- hsa-miR-181a-5p
- hsa-miR-379-5p
- hsa-miR-6832-5p
- hsa-miR-4451
- hsa-miR-4262
- hsa-miR-181c-5p
- hsa-miR-606
- hsa-miR-892c-5p
- hsa-miR-3529-5p
- hsa-miR-543
- hsa-miR-4534
- hsa-miR-8082
- hsa-miR-181d-5p
- hsa-miR-4650-3p
